Organism: Mus musculus
Source: miEAA, GO Annotations indirect mature

microRNAs (4):
mmu-miR-742-3p, mmu-miR-223-3p, mmu-miR-129-5p, mmu-miR-1193-3p

microRNA set: adenylate cyclase inhibitor activity (GO:0010855)
